Gene set: dorsomedial nucleus, terminal part
Species: Mus musculus (genes given as human orthologs)
Database: Harmonizome dataset Allen Brain Atlas Adult Mouse Brain Tissue Gene Expression Profiles
Set type: tissue
Association: gene-tissue associations by differential expression of gene across tissues
Measurement: gene expression by in situ hybridization

High expression (969):
IAH1, TCEA2, GPR35, RPS23, RNF128, LARS2, PRPSAP2, RBL1, PCDHGC4, FZD5, PDILT, TOP3A, RPS19, BRWD1, CCT7, ZMYM3, EFNA5, FKBP6, MACROH2A1, NOP56, ATP2C2, SLC35E4, MCFD2, CCDC138, RP1L1,
AGRP, GZMK, ASB4, PLK4, SOX11, RPL30, DONSON, SGCZ, AFF4, PCSK1N, RAD51B, SYT5, C11orf91, GALNS, SURF4, PLAGL1, HOOK3, MEOX2, CFAP58, CCDC15, C14orf180, RABL2A, BAG2, ISL1, LEPR,
ANKS6, DOCK7, GNB2, PRRC2C, HDAC2, FGF3, MAJIN, RNF138, SPEM2, AR, PRSS50, MORF4L2, ANAPC4, LIN28B, SLIT2, STARD3NL, SCRG1, GTF2I, RHOF, GPX3, CHD2, P2RY6, GPR174, ETS2, PNMA3,
MRGPRE, SLC5A3, MSRB2, CDH2, ZHX2, ZNF580, TMEM175, TIMP2, CFD, FAM32A, STARD7, DNAH1, SETDB2, GSTZ1, LRCH1, GLYR1, HOXD10, NXPH3, USF1, ATAT1, POMC, RPN2, MAGEL2, SHISA2, RPL5,
LANCL1, CD1D, AARSD1, BARHL2, NYAP1, SWI5, DNAAF2, KIAA1328, CCDC8, F8, SYCE1, CD8B, SMAD5, TAGLN2, TM9SF4, ADCK5, RER1, C2orf68, SSBP4, STX3, DNAJC16, KERA, KISS1, CYP1A1, IDO1,
TUT1, CDKN2C, SMC1B, TMEM160, DNAJC17, GPR171, PCTP, TAF9B, KLHL10, ZNF410, SLAMF1, TRIR, LSM14A, MAFK, FOXJ3, CBX5, HDC, RIPK3, STXBP2, LINGO4, RBM14, EGF, AIMP2, PNLIP, DLX1,
GHRHR, MTRF1L, SLC6A6, PCSK1, PLXNC1, DCAF12, RPL12, EPB41L4B, ALPK3, LRRC45, MAIP1, MOB3A, PIK3C2G, BSX, SEZ6L, ARHGAP36, MYCBPAP, PSMG2, CUL7, HSPB7, DCBLD1, SDC4, COL4A3, NPDC1, FOXB1,
SENP6, NIT2, SGSM1, TP53RK, N4BP2L2, WDR6, FCER1G, RPL37A, ESYT3, ARMC8, SSR1, ATG16L2, DNM2, NLRP5, TRIM56, MTHFD2L, UCK2, SGPP1, EYA1, MTM1, ZDBF2, GUCD1, FSCN2, MPZL2, BEX1,
SOD1, SIX3, MRPL43, ZNF551, GLO1, ZFYVE27, POPDC1, ACP2, RNF135, RPN1, MLC1, ADAMTS1, EMC3, ZNF250, SST, POU5F2, GPC4, NIPAL4, TTC4, PLA2G6, NR5A1, CRTC3, RPL8, RNASE13, CDCA2,
PSMB4, NYNRIN, DDX55, SPATA4, GABRQ, ERP29, TSPAN3, TNRC6A, MRGPRX2, MYOZ1, MTX2, TUBG2, TIMCC, PP2D1, VIL1, FBP1, GLOD5, SIGLECL1, ACER3, PLCD1, CD86, SRSF2, BLK, CARTPT, OBI1,
MBD6, PARP12, SLC49A4, PCDH17, FZD8, EPHB4, FEZF1, SMARCA1, USP16, TOR1A, GASK1A, SDC2, INTS3, CD200, DPM3, CPA4, SFXN1, CERS5, DRC1, FGFR3, LZTFL1, SERPINA3, CROCC, PNN, GNAS,
RCAN1, OSGEP, FRAT1, RPS11, CUTC, CORO1C, ACSS1, MOSMO, NPY1R, PARP8, TGFBR1, TMEM107, GTF3C2, RMDN2, TTC24, CDHR2, HSP90B1, S100PBP, TTC3, RFX1, GPR85, SAV1, GTSE1, ESR1, DYRK1A,
RSPH3, SLC2A4, KIF17, AAMP, PHTF2, HES1, ENTREP1, CST7, CFAP68, RNPS1, SOX12, ADCYAP1, GDPGP1, ASCC2, P3H1, FBXL5, EP300, SENP7, RPS25, TBC1D10C, RPS2, TUB, MBOAT7, UBL4B, EIF4E3,
MKRN1, TMEM176B, CD180, HDGF, MARCO, LY6D, CITED1, MAEL, MAP3K19, CRYBG2, KIAA0753, TOP3B, CEP68, ADISSP, RPS10, CAPNS1, IFT81, PCNX4, POLD2, TXNDC11, PCDHGA12, KRT17, FUBP3, CFAP418, PAPOLA,
RESP18, MARVELD3, SERINC1, ATOH1, SLC35A1, GET1, FNDC7, TARS1, TEX28, PLAC1, TP53BP1, NUP155, BUB3, MAPKAPK5, MTMR9, SPTSSA, ARHGAP24, SDF4, RAB23, DCDC1, GPRASP3, ZCCHC12, KCNE3, IL6R, EIF4A3,
DERL2, TMPRSS11D, AMIGO2, PRNP, MKNK1, EXOSC10, SCN7A, OTP, NIPAL2, ACCS, VWA3A, OMP, CNN1, PTPRO, IPO9, EARS2, ULK3, FLT1, NUP210, GPS1, JPT1, POLR1D, MMAA, EID2B, CDK20,
MTARC1, CYP21A2, KEAP1, XIRP1, YTHDF2, OSTC, GATC, IGFBPL1, CYP26A1, ITIH3, CDC25C, CANX, GDPD2, RBM11, SYTL4, ODAD1, ACP1, FGG, SLC17A9, DCAF7, HEATR1, CLCC1, TRRAP, EIF3M, DRAM1,
PGR, PCYOX1, REG3G, TLE2, SYNPO2L, TIGD3, ATIC, PCBD1, PXYLP1, RPS16, LOC102723899, TTC8, RNF121, LGALS12, MORN1, GATA2, PRMT6, NAA20, SCNN1A, ITLN1, SCG2, RAB24, MTF1, SLC26A8, SIGIRR,
GARNL3, PLAC8L1, GSX1, MIOX, PAPSS1, ACADVL, TEX9, LTC4S, STAT5B, GPX6, NAA80, BRD1, ABCC9, PLSCR1, RFX7, ATF3, TRAPPC5, CHST7, E2F3, ATG10, DNAJC11, NTRK2, TMEM67, USE1, KDM4B,
CIRBP, TLR2, MTERF3, CIAO1, ZMYM4, MTIF2, RPL21, CCT4, HADH, CALB1, OAF, LRRC10, PRPH2, TMED3, GPR101, URI1, DNAJC24, CCDC6, SARAF, DISP3, MS4A8, ALKBH3, RNF170, COQ8B, SLC5A11,
NAGS, DDX5, TNXB, MYCBP2, TYR, TNFRSF19, COL6A2, TMC6, WNT8A, ARMC10, IL10RB, AKAP3, PKP3, SPINT2, MINDY4, FASTKD4, GPR156, DBN1, ANKRD10, BMP15, NMRK1, RPS12, RAB27A, DDX39B, CCN4,
AADAT, ZFP82, NKTR, RFC4, DAPL1, TRIM28, CD63, HM13, SPACA4, CHD4, P3H4, DPH2, IL1RAPL1, RPL35, C19orf53, SLC22A13, ARR3, VMA22, TMEM209, SCAMP4, PRG3, KLHL36, SMC5, FAM178B, DPH6,
C3orf52, WIF1, GRIN2D, CCNB1, TAC3, CAAP1, PCDHGC3, NIPSNAP3A, CPA5, UTF1, CXCL17, LHX9, FAM227A, MCM3AP, SFPQ, ZNRD2, CALR3, G6PC1, GRN, RPS6KA6, GAS2L1, ADGRL2, HEMGN, TOR1B, CELSR3,
FIBP, IFT27, SELL, PPM1N, AMFR, AADAC, BTG3, CENPO, FGD6, HNRNPF, NOTO, HUWE1, RECQL5, RAX, PDLIM7, CEP15, TSR3, AXL, ATP6V1C1, AATF, THAP1, ZCWPW1, CYBB, SET, SECTM1,
CRX, CCDC77, ZFP64, DNASE2, BCL2A1, TSPAN12, DCAF10, BCL3, BARX2, MKI67, MAPKBP1, PRMT2, WBP1, CMIP, CISH, RALGPS2, TOX4, N4BP2, CMTR1, EPCIP, CYB5B, TATDN2, MED27, TRA2B, TMEM97,
NUDCD2, NPY2R, ZNF43, ZSCAN10, RNF139, IL20RB, AKAP8L, TAS2R40, CD96, FGF23, AGBL5, HES7, ERO1A, LYG2, CLPSL2, TMEM248, CCDC127, TEAD2, SESN3, BAZ2B, DCAF13, EGFLAM, VSIR, FOXM1, FBXL13,
RAB9B, HERC1, NLGN2, ERG, MOV10, USP11, IRF8, TMEM53, PIK3R4, MASP2, TBXAS1, NENF, KIDINS220, EBPL, IFT52, HPX, CHRNA2, FOXJ2, TNPO1, PPOX, ITGB5, XPC, ENO4, SNCAIP, ADGRV1,
INTS8, ORMDL3, DCP1B, PPM1M, ERMAP, BRCA1, RIC1, IL13RA1, GRHL1, GC, PRSS33, HTR3B, XRN1, TSLIG2, PMPCA, RPS26, FAH, C9orf40, OPRL1, GRB10, BAIAP3, CYP4F22, LMAN2L, IGF2R, SGCE,
RNF38, ZMYM5, IRGQ, HOXA10, PRKD2, TEX22, ASPM, RNF24, FAM149B1, GNB3, RPS21, METAP1D, CRIP3, FXYD1, FBXO8, PEX11G, STX16, MYG1, PDIK1L, AMY2B, L2HGDH, FAM114A2, PEG10, REXO2, DHX34,
RACK1, INAVA, MESD, SSH3, ARL10, RPS27L, RTCB, F3, VPS11, CFAP410, WDR47, CHAF1A, GPC3, ALDH2, MYO1E, SELPLG, MICU2, PMCH, SBNO1, GRIK1, UNC5D, PPY, CD5L, SRP14, GABRB1,
RCC1, PFDN5, TMEM171, WDR73, SNU13, LONRF3, LRRN4CL, ECE2, PODXL2, CNN2, IL4, ALPK1, GNPAT, LRRC40, TFCP2, ZEB1, MTMR10, COL19A1, FAM217A, LYPD3, LRPAP1, PPP4C, ALDH9A1, CRYZ, CD4,
ZNF202, NUP98, DYTN, IFIT1B, CPA1, ARHGDIA, MOGAT2, SERPINA10, MANSC1, TNPO3, HMGB4, AGER, SGSM2, AMT, GPRC6A, ZBTB12, TTLL6, NUP58, GRTP1, TMX1, SSR3, APEH, PRKACB, IL17F, LGALS8,
GRXCR2, GATA5, TAPBPL, ARPC1B, JAG2, KCNV2, POLA1, NSMCE1, KCNA5, CACUL1, MAGED2, CCNC, RAB11FIP3, FAM193A, PILRA, TMEM183A, PPCDC, EPYC, MC3R, NTF4, PRR5, PPEF2, UBP1, TMEM179, HFM1,
EMC6, TRMT2A, CDC14A, SMIM14, FRG1, CDC73, CFAP77, STAT3, DYNC2H1, FCRLA, AGPAT5, CFAP44, RPP21, CLEC12A, USP21, USP27X, TMEM89, ATF7, TNFAIP6, ART4, CTNS, ZNF362, SDS, BTNL2, DHFR,
FABP3, C16orf54, EPPIN, MAN2C1, EPM2AIP1, AQP9, ZNF346, CST11, HDGFL3, SYNGR3, UBE2Q2, FLNA, DERA, WDR55, CINP, NAGA, WDR27, PDIA3, EPOR, GLP1R, RNH1, ABHD16A, KLK3, RPS3, SLPI,
ILK, SLC5A12, TMEM106C, FHL1, FGF14, CSNK1E, MRGPRG, SLC15A2, DYRK1B, GSTA3, LURAP1, PMVK, PHF13, METTL18, WASHC1, ITGA10, SERPINA12, MTX1, PIGL, SLC25A32, S100G, MYL6B, ARL6, AGL, IP6K2,
CNR2, SFT2D2, RANGAP1, C10orf62, RYR3, UGT2B28, CALCR, TMEM168, KRT84, PPP1R9A, GET4, SOCS4, CETN3, SCARB2, RIPPLY3, KATNBL1, SRSF1, CPSF4, C12orf56, CCL24, TRO, COX16, NUDT16, PJA1, SETD5,
MATN4, KIF18A, RERE, CENPF, GNG4, OVGP1, HACD1, LMF1, TMEM128, MPO, MRPL32, NPFF, ME2, RNPC3, NLRC4, MROH7, GABRP, ADTRP, RBM12B, THUMPD1, YJU2, ERN1, NUBP2, ISYNA1, CSTA,
RPL19, VCPKMT, VKORC1, TTLL9, SMPD2, LRRC43, PELI1, CMPK1, RRH, GJB2, SIX1, TCTN2, PELO, MAP2K1, OR6S1, CCNB2, ALKBH4, FBXO17, CCL2

Low expression (623):
TPPP2, ITGBL1, GSTK1, AIFM1, SLC25A53, IFI16, IL13, MYO6, PGP, TAX1BP3, TREML2, CIT, COL18A1, PC, PIGB, KLRG1, STAT2, SCRN3, CLDN18, GCDH, TBC1D30, HCFC1R1, DPY19L1, WDR38, HS1BP3,
KLF13, UPK1A, OXR1, PEX10, SPA17, TRIM65, MMP23B, CYTH3, GNAL, KDM7A, ANKRD33B, IFT70B, MPHOSPH9, TIMM10, CLGN, RASGRP4, MICALL1, TRIM37, IGFBP2, FBRSL1, PEDS1, FABP2, OCA2, NRIP3, GUCY1A2,
CCDC87, STAR, JPH1, CTNNA2, HOXB5, FBXW7, PSMB3, PROS1, CXXC5, POLR1E, CHCT1, RAPGEF1, NEK6, TMEM151A, HAAO, KLRD1, DDIT4, ADCK2, LTB, ADGRF3, FAM131B, FBXO27, AFAP1, ZFP90, SPAG4,
HS6ST1, GADD45GIP1, TMEM256, CFAP57, OVOS2P, STK38L, SGK2, GLRX, NCAPD2, KDM5C, PPIB, ACTG2, IL40, TMEM26, CDK11A, ANAPC11, ERO1B, MAP7, KCTD6, GPR160, MCU, PAX5, TAS1R3, ST3GAL6, DEPDC1B,
PKIB, AHCYL1, UBE2G1, YRDC, PCOLCE, CITED2, STARD3, TTC9, KCNK6, GEMIN8, GPHB5, TTLL11, MINDY3, RPAIN, IER5L, PRRT3, ANGPTL6, KLHL38, TPRKB, SCN1B, PDZD7, SLC25A40, CELSR2, C15orf61, ATP2B2,
UGGT1, RNF220, HPGDS, PLCH1, RASGEF1B, TLR5, PRSS35, STK10, ZWILCH, TCHHL1, JMJD4, DUSP23, RNF146, FCER1A, OR6K2, IGF1R, CEP85, LMNB1, ITSN2, PDS5A, ZSWIM2, GNAT3, RYR1, CEP76, CHD9,
INPP5J, PDE12, AOC2, MECR, TMTC2, EZH2, ITGA9, PGBD5, ZNF707, LRRC59, ZNF804A, G0S2, TMEM230, MAP3K13, PPIG, SKP2, MTERF1, SPRY3, FRS2, NDUFAF4, KCNC3, FAR2, FANCA, EHD1, TRIOBP,
ACTA2, ATG4C, POLDIP2, CCL13, BLM, ZNF688, USP31, NSL1, HMX2, RALGAPA1, RASA3, SPATA6, GEMIN7, PRKCD, LRIG2, EID2, TAS2R4, INSYN1, GID4, TBL1XR1, KLHDC1, ANKH, DCBLD2, RIMKLA, NUDT19,
QRICH1, TMEM151B, RASSF3, C5AR2, RETREG3, RBM3, PFN3, TMEM170A, KRT222, TTC33, PATJ, PPHLN1, SCN8A, EXTL2, PSPC1, DGKE, LPIN3, ZFP36L2, BCO1, NUP85, PURB, TRAPPC1, LOC390937, PLAG1, TKTL2,
RPS19BP1, IRAK1BP1, RDM1, GPATCH1, FBXO34, EPN3, CNNM2, TTC39B, POLRMT, KCNJ12, SUPV3L1, TNF, TIGAR, NLRP4, MRS2, GOLGA1, EGLN1, RGS7BP, RAB33B, TLCD3A, BRAF, SLC75A1, CACNG3, KRT32, GSPT1,
MECOM, GXYLT2, CERK, SEPTIN2, MGST3, PLS1, HOXC5, C11orf87, DLGAP3, ABLIM1, ACTR6, SYNDIG1L, CPLX1, CNIH4, HEATR3, THEM4, SIAH2, HEXIM1, NOCT, PSMD5, RNASE6, CUEDC1, UBE4B, PIP4K2C, NHEJ1,
NDUFB6, FMR1, STAP1, MEIS2, WDR7, RNF145, VIRMA, KIF27, ANKMY1, HAGH, BRI3BP, MAP1LC3A, PDHB, NUDT16L1, LOC100129520, MGAT5B, KCNA1, UQCR11, MRPL3, LATS2, HEG1, PABPC1L, C4orf36, TMEM98, MAP3K14,
RPF1, MED12, NREP, RNF122, SHROOM2, NOX3, CBLB, RTN4R, LIN52, ATP5MJ, CTR9, RASSF5, SCFD1, ZMAT4, NEK9, NKIRAS1, ARL14EP, CACNG7, CPEB3, LPCAT4, TBC1D5, PCYT1B, TALDO1, ACAD11, GRID2IP,
HEPH, PIN1, PSMD6, RHOT1, ZNF668, KAT6A, INSR, LGI2, MAPKAPK2, SLC6A17, PNPT1, NEB, TTLL4, ASAP2, SLC17A7, STMN2, KYAT3, NEK1, CCNE1, RNFT2, ITGB4, DESI1, PRKCB, SPSB3, KLK8,
EPHA10, C1orf216, NPLOC4, TATDN1, TMED5, LETM1, NPHP4, FURIN, GTSF1L, TPD52L3, ERRFI1, PACRG, ZC4H2, TC2N, SFMBT2, CDS1, PDCD10, UQCRHL, KCTD18, YBX2, ZNF780A, ADAMTS4, SYCE3, CKM, KIAA1217,
SEMA3E, AKT3, PYROXD1, ANXA6, LRRC8B, ASPRV1, CORO1B, ADAM23, CARF, ASAP1, PCNX2, PPP3CC, STAM, GPD1, THEM6, ASB13, GNA12, PDE6C, C18orf32, TULP1, MESP2, TAF1C, TMEM52B, TMPRSS12, NGRN,
SIAE, UBE3C, SPATA25, MPV17L, HEPACAM2, CIPC, KCND3, ABCF1, RIOX1, SS18L2, VTI1A, PRP4K, APOL2, SLC6A2, CKB, RP2, MRPL49, TIMM44, ADAM19, MAP1LC3B, TTC21A, SSTR5, TLK1, GDF10, CDHR1,
MARCHF3, CPAP, ENPP6, ABCF2, NACC2, XYLB, PIGQ, CCDC85B, ADPRHL1, UBASH3B, HIGD2A, FN3K, TSACC, SRM, NUP188, PRX, IFFO1, LSM14B, MPHOSPH8, EHD3, ZNF212, ACYP2, CENPI, WDFY2, KDM3B,
DCAF6, KRT12, SCN1A, UNC50, OTOA, H1-8, CHRNG, SEC13, MAGI3, ADCY9, TRNAU1AP, TM4SF1, MEGF9, FSAF1, GXYLT1, TFAM, MYLK4, CCDC102A, LARS1, LRRC10B, TMEM225, PITRM1, LRP8, ZSWIM7, C8orf34,
YWHAG, CLMP, FES, FOXI2, LIN7A, KLHL6, MMGT1, PPP2R2A, GARRE1, IPO7, OPA1, DDX28, TFF1, NPAT, NFKBID, TBXA2R, NOD2, HSPBAP1, DHX38, CCT8L2, SNTB1, C14orf93, PPP1R14A, ZBTB42, ADAP1,
TSFM, PTPN4, RMC1, SEH1L, ACBD5, B4GALNT3, LDAH, HNRNPH2, BDP1, TSHZ1, CFAP45, NR6A1, IER5, TMEM41A, UGT1A6, PSMC3, PARD6A, RAB11FIP5, SLC24A2, TMC5, ABCC10, UGCG, GDAP2, VGLL3, SVIL,
SLC25A37, EHBP1, INSIG2, FBXO31, DPM1, KIAA1549L, TAMM41, CLTC, HAUS5, ZNF397, FNDC5, NIPA2, NCAPD3, TIMM8A, MS4A1, BOLA1, ACVR1, TPCN1, CD22, AMTN, SEC14L1, ERMP1, PDE4A, IPO8, SKIC2,
MARCHF5, KHDC4, CDK8, HSD17B7, GAPDHS, EXOC2, TXNDC8, CYB561A3, MLLT6, CCT3, ZNF778, MAX, TMC2, PAK1, DIPK1A, SSTR4, PPP2R2D, RECQL, OARD1, COL14A1, CDYL, SPHKAP, RELCH, JAKMIP2, GPR150,
NCOA1, GADD45A, GPBP1L1, CUL3, LYSMD1, LIN7B, LDAF1, COG4, POLG, SHISA6, CBL, RAB11A, IMPA1, POLR3G, GOPC, YKT6, RBM26, SACK1A, BFSP2, TBC1D9, PPP1CB, STRBP, ERBB3, UVRAG, FBXO9,
TRMT2B, ADGRE1, JAK1, NAIF1, MROH6, PIGO, SPARCL1, NAA50, SCAMP2, COL11A2, PSME4, PIP5K1C, GALNT6, ABO, LGI3, ZNF174, SYNJ2, ABHD6, LHPP, COX6A1, TCEANC2, PCDHB3, WDR62
